# dry eye syndrome

Organism: Homo sapiens
Source: Harmonizome dataset DISEASES Text-mining Gene-Disease Association Evidence Scores
Set type: disease
Association: gene-disease associations from automated text-mining of biomedical literature
Measurement: association by text-mining

Genes (321):
LTF, DNASE1L1, BPIFA2, P2RY2, PRR4, TNF, MUC5B, LCN1, LYZ, HSPG2, LACRT, PPP1R12A, AATF, S100A7, IL1B, GJB6, CD4, TLR4, MMP9, IL6, ITGAM, MUC4, AQP5, IRAK4, MUC16,
P2RY14, VSIG4, CASP14, DNAJC15, PKD2L2, SPRR1B, S100A9, PRSS21, NSD2, ARSI, KLK13, ADSL, CASP3, MUC1, CCL2, S100A8, TGFB1, LYNX1, IVL, IL1A, STAB1, HMGB1, JAK2, FLG, IFNA4,
TTR, DR1, PADI1, TNFSF18, CADM1, CD40, MUC7, HACD3, CCR5, CD79A, P2RY6, TRIM21, DNTT, IRAK1BP1, RGPD1, TLR5, AGFG2, CXCL10, ICAM1, HLA-C, NBAS, TLR3, SPRR1A, MED4, ITSN2,
FN1, SPRR2A, GOT1, CXCR3, MYD88, FASLG, CCL20, AOAH, DGKQ, KIR3DL3, JUNB, TLR2, MAPK8, PADI3, LORICRIN, MSR1, GOT2, TRPV1, PHIP, IL1R1, CD274, EDA, MMP21, RAB10, UACA,
TFF3, IKBKB, GALNT12, KLF4, RANGAP1, CCL4, PSIP1, TNPO3, CXCL9, E2F7, DSG3, RNASE7, SASH1, LIPI, MARVELD2, CCL17, LDLR, SCARF1, SLC22A7, NR1H3, CA6, KIR2DL4, RAB27B, NAT10, STAB2,
CST4, CCL13, HACL2, SCARB2, CD40LG, TRPM8, CDH1, AREG, CD36, ALB, CCR6, PPAN-P2RY11, P2RY11, MEGF6, OCLN, MAP3K8, NGF, TAMALIN, CD200, STAT3, MMP2, TARS2, SCARB1, SACK1H, KRT10,
DDX6, MAPK14, KRT1, IL10, AIRE, CHRNA4, SLC39A6, JUN, XDH, MUC2, CYP2E1, AQP3, FFAR4, IL17A, DKK4, KDM6B, CCL7, PRG4, TGM3, TANK, LAX1, MMP13, FAM167A, TLR9, RPLP0,
IL1RN, RREB1, RANBP2, SOD2, TOLLIP, SCGB1D1, SYVN1, ARG1, SLCO1C1, NELFCD, SCGB2A1, IL17C, IKBKE, HDAC11, TWIST2, GLDC, E2F6, ICAM3, SLCO4A1, ICA1, ADSS2, KRT12, MAPK9, KRT14, TLR1,
FRMD6, UCN, ABCA12, TNFAIP3, CCR7, CCL3, TSPO, ADCY9, IRF5, TLR7, FABP7, GAS1, MMP1, SLURP1, IGF1, PKD2L1, BANK1, CD209, CPVL, CXCL11, CX3CL1, CORO1A, NPR1, CASP5, ZMYND10,
GUCY2C, SHB, PNMA1, CARD8, PHLPP1, IRF3, CCL5, SFTPD, TIMP1, TRPV2, PDCD1LG2, IRAK3, PLA2G2A, HLA-DRB1, TAC1, TBX2, PRRC2A, MMP8, SRC, RNASEH2A, BAX, TF, PTPRJ, RAB3D, SSB,
VAMP2, CRYZ, CCNB1, SIGLEC10, ACE2, RHO, NDUFS2, RBP1, CENPB, CHRM3, SIX3, SOCS2, PRDX6, TXNL4B, NMT1, BMP6, SP6, HAND1, TOP3A, HLA-DMA, SERPINA7, FTL, FTH1, JAK3, SH2D1A,
CRP, CLU, LRP5, KMT2A, SOCS3, VCAM1, AARS1, SALL1, STAT6, IFNL1, CD68, ANG, CD3E, CCL22, BCAN, LY75, FADD, PLK2, APOLD1, TSLP, NPTXR, C3AR1, IQGAP1, TNIP1, CCL27,
PRKD1, CTSS, MIRLET7B, GLUL, CCN2, C3, CRHR2, PNP, MT3, IGFBP7, MRI1, GPBAR1, POU5F1B, ARPP21, TNFSF13B, KRT15, NRTN, SCAI, LGALS9, BOC, HBEGF
